Organism: Candida dubliniensis CD36
Source: Gene Ontology annotations
Aspect: molecular function
Evidence codes: IEA electronic annotation

Genes annotated directly: enables, IEA (5):
CD36_25790, DPM2, RPN1, RPN2, RPN3

Further genes annotated to more specific terms (53):
BCY1, BEM2, CD36_01660, CD36_01680, CD36_03850, CD36_08190, CD36_13000, CD36_13320, CD36_21900, CD36_28180, CD36_32810, CD36_32900, CD36_34270, CD36_42730, CD36_44990, CD36_51730, CD36_61600, CD36_72670, CD36_80160, CD36_80980, CD36_83810, CD36_84840, CDC20, CDC42, CDH1,
CKB2, CKS1, CLB2, CLB4, CNB1, DAP1, DBF4, DCK1, DCK2, ERF1, GCN1, GDI1, GPA2, ILV6, KEX2, LTE1, MOB1, MRS6, NPR2, PFY1, RHB1, RRD1, SDS22, SEC12, SPO7,
TFB3, TSC2, YRB1

GO term: enzyme regulator activity
A molecular function regulator that modulates a catalytic activity.
Identifier: GO:0030234
Synonyms: catalytic regulator activity; enzyme modulator
Parent terms: is a molecular function regulator activity
Child terms with annotated genes: enzyme inhibitor activity (4); enzyme activator activity (29); cyclase regulator activity (1); kinase regulator activity (15); phosphatase regulator activity (8); ubiquitin-protein transferase regulator activity (3); nucleoside-triphosphatase regulator activity (21); peptidase regulator activity (1); acetolactate synthase regulator activity (1)
